microRNA set: snRNA pseudouridine synthesis (GO:0031120)
Species: Homo sapiens
Database: miEAA, GO Annotations indirect mature

microRNAs (9):
- hsa-miR-124-3p
- hsa-miR-151a-5p
- hsa-miR-16-5p
- hsa-miR-218-5p
- hsa-miR-25-3p
- hsa-miR-26b-5p
- hsa-miR-324-3p
- hsa-miR-330-5p
- hsa-miR-935
